Organism: Homo sapiens
Source: GenCC gene-disease validity submissions

Genes (1):
- XRCC1 (X-ray repair cross complementing 1): limited (autosomal dominant, Ambry Genetics)

Disease: head and neck cancer
Identifier: MONDO:0005627
